# LMTK3 (lemur tail kinase 3)

Organism: Homo sapiens
Source: TFLink, small- and large-scale evidence

Targets (490):
AARS1, AASDH, ABCA3, ABCB4, ABCC5, ABR, ACAD9, ACOT7, ACOX3, ACSF3, ACTR10, ADAM32, ADAMTS18, ADAR, ADPGK, ADSS1, ADTRP, AFAP1L2, AGRN, AGTR1, AJM1, AKR1E2, AKT1, AMZ1, ANAPC2,
ANAPC4, ANKRD13D, ANKRD18B, ANO5, AOPEP, AP1S3, AP2B1, ARHGAP22, ARHGAP27, ARHGAP45, ARHGAP6, ARHGAP8, ARHGEF40, ARMC9, ARX, ATG9B, ATXN1L, B4GALT7, BAIAP2, BAP1, BCL9L, BCR, BDP1, BLMH, BMERB1,
BRD9, BRSK2, BUD23, BYSL, C11orf24, C16orf95, C19orf25, C1D, C6orf136, C6orf62, CACNB2, CACTIN, CADM1, CALN1, CARD14, CASKIN2, CASP4, CCDC124, CCDC191, CCDC59, CCDC68, CCDC86, CCNA2, CCT4, CDK12,
CDK18, CDK9, CDX1, CEACAM8, CENPW, CGN, CHLSN, CHMP1B, CHRNA10, CINP, CIRBP, CIROZ, CLN6, CLPTM1L, CMTR1, CNOT7, CNR1, CNTN5, COBL, COL23A1, COL7A1, COLEC11, COMMD1, COPS7A, COPS8,
COX7A2L, CRIM1, CROCC2, CRYBA2, CSMD2, CTDNEP1, CTDP1, CTNNBIP1, CTU2, CWC25, CWF19L1, CYBA, CYP26B1, CYP2W1, CYP46A1, DCLRE1C, DDX19A, DDX51, DGCR8, DGKD, DHDDS, DHRS1, DHRS2, DHRS7B, DNAAF19,
DNAH17, DNAJB12, DNAJC30, DPH3, DPP6, DUS2, DYNC1H1, DYNLT2, DZANK1, ECD, ECE2, EEF1AKMT4, EEF1AKMT4-ECE2, EFTUD2, EHMT1, EHMT2, EIF2B1, ELOC, ELP5, EMC3, EPHA10, ERMARD, ESPNL, FAM124B, FAM149B1,
FAM187A, FAM237A, FANCD2, FAR2, FBF1, FBLN1, FBXL16, FBXL9P, FBXW7, FGFR4, FLII, FLNB, FLYWCH1, FOXL2NB, FRRS1L, FTCD, GAREM1, GARNL3, GATC, GCNA, GDF10, GJC1, GLOD4, GMIP, GNAS,
GNG4, GOLT1A, GPAM, GPAT3, GPR148, GPR78, GRM4, GSTM5, GTF2H3, GTPBP10, H1-8, HAUS5, HDGFL2, HDGFL3, HGS, HOXD8, HPS4, HR, HSF2BP, HYOU1, IFT52, IGHD1-1, IGHMBP2, INPP5D, INPP5K,
IPO11, IRGQ, IST1, ITGAX, ITGBL1, ITSN1, KCNAB2, KCNH2, KCNIP1, KCNQ2, KIAA1958, KLC4, KLHL36, KMT2B, KPTN, KSR1, LAMA5, LAMP1, LARP4B, LCN2, LMBR1, LONP1, LRRC10B, LRRC40, LRRC49,
LTBP4, LYPD3, LZTR1, MAF, MAGOHB, MAMLD1, MAN1B1, MAN2C1, MAP2K3, MAP3K7, MAPK8IP2, MAPK8IP3, MAPKAPK5, MED16, MED20, MED6, MED9, METTL25, METTL4, MFN2, MLLT6, MMP16, MMP17, MMP2, MN1,
MRGPRF, MRM3, MRPL2, MRPL4, MRPL55, MRPL9, MSX1, MTHFSD, MTNR1B, MTREX, NCBP2, NCBP2AS2, NDC80, NDUFA10, NDUFB6, NEIL1, NEURL1, NHSL1, NIBAN3, NOC4L, NOL4L, NOLC1, NOP9, NOX5, NPHP1,
NPY5R, NR0B1, NSG2, NUBPL, NUP153, NUP155, NUP214, NXF3, OAZ3, ORMDL3, OXGR1, OXNAD1, P2RX6, PABIR1, PABPC1L, PCDH17, PCDHA11, PCSK6, PELP1, PFAS, PGS1, PHETA2, PHF19, PHF7, PIGG,
PINX1, PITRM1, PIWIL1, PKD1L1, PKDCC, PKMYT1, PKP1, PLAGL1, PLEKHF2, PLEKHG4B, PLPP2, PLXNA1, PNLDC1, POLR3F, POM121C, POP4, POU5F2, PPFIA1, PPIG, PPIL4, PPP2R3B, PPP3R2, PRKCD, PRKRIP1, PRPF31,
PRRG3, PRSS12, PRSS16, PRTN3, PSD2, PTBP1, PTPN11, PTPN12, PWP1, QARS1, QTGAL, QTRT2, RAB6A, RAD9A, RAI1, RANBP6, RAPGEF3, RAPGEF5, RASL12, RBM20, RBM42, RCAN2, REXO1, RGL3, RGMA,
RHBDF1, RILPL1, RIN1, RLF, RMDN1, RMDN3, RMND5B, RNF139, RNF150, RNF166, RNPS1, RPAP1, RPH3A, RPL18, RPL3, RPL6, RPN1, RPS6KB2, RPS6KL1, RPS8, RRM1, RRP1B, RUNDC3B, RUNX3, RXRB,
SAG, SAXO1, SAXO5, SECISBP2, SEMA5B, SENP5, SEPTIN5, SERPING1, SF3B5, SGSM2, SLC12A5, SLC25A34, SLC30A8, SLC35E1, SLC35F5, SLC38A3, SLC38A6, SLC48A1, SLC5A1, SLC66A2, SMAD6, SNED1, SOBP, SOD1, SOHLH2,
SOX7, SPACA9, SPESP1, SPHK2, SPMIP1, SPMIP5, SPOUT1, SPTAN1, SPTLC1, SRC, SRRD, SRRM5, SRSF11, SSNA1, SSU72, STEEP1, STIMATE, SUN1, SUPV3L1, SV2B, TBCD, TBL3, TBX18, TENM2, TESMIN,
TFAP4, TFPT, THAP4, TMBIM6, TMC6, TMEM121, TMEM132A, TMEM150C, TMEM208, TMEM273, TMEM39A, TMEM70, TMEM94, TNFAIP8, TOMM6, TOX, TRIAP1, TRIM29, TRIO, TRMT44, TRMT5, TRMT61B, TRUB1, TSC2, TSN,
TSPAN18, TTC21A, TTYH1, TUBA1C, TUBGCP6, TWF1, UBE2V2, UBN2, UGT1A4, UNG, UPK3B, UQCC4, USP51, VARS1, VASH1, VGF, VPS37A, WDCP, WDR13, WDR59, WDR74, WDR75, WIZ, WNT7B, WSCD1,
ZBTB8B, ZC3H12D, ZC4H2, ZFAND2A, ZFR, ZIC3, ZNF496, ZNF576, ZNF614, ZNF710, ZNF721, ZNF785, ZNF792, ZNF862, ZPR1
